B4galt6
Mus musculus, miEAA, miRTarBase mature

microRNAs (25):
mmu-miR-466i-5p, mmu-miR-218-5p, mmu-miR-1187, mmu-miR-15a-5p, mmu-miR-466l-5p, mmu-miR-466d-5p, mmu-miR-669m-5p, mmu-miR-466a-5p, mmu-miR-466i-3p, mmu-miR-466h-5p, mmu-miR-1971, mmu-miR-30e-5p, mmu-miR-3471, mmu-miR-466k, mmu-miR-466m-5p, mmu-miR-466e-5p, mmu-miR-1981-5p, mmu-miR-3110-5p, mmu-miR-301b-3p, mmu-miR-466n-5p, mmu-miR-297a-5p, mmu-miR-5125, mmu-miR-466j, mmu-miR-19b-3p, mmu-miR-466p-5p
